Set: Glomus Tumor
Species: Homo sapiens
Database: Harmonizome dataset DisGeNET Gene-Disease Associations
Description: A hemangiopericytic tumor that is a mesenchymal neoplasm composed of cells that closely resemble the modified smooth muscle cells of the normal glomus body. (Human Disease Ontology, DOID_2431)
Link: https://www.disgenet.org/browser/0/1/0/C0017653
Set type: disease
Association: gene-disease associations curated from genetic association studies
Measurement: genetic association by data aggregation from genome-wide association and other genetic association studies

Genes (17):
BRAF, CDKN2A, CRTAC1, KRAS, MYO1B, NF1, NOTCH1, NOTCH2, NOTCH3, PDGFRB, RET, SDHB, SDHD, SMTN, TLE1, TP53, WASF1
